# RP11-316M1.3

Organism: Homo sapiens
Source: miEAA, NPInter mature

microRNAs (2):
hsa-miR-151a-3p, hsa-miR-135b-5p
